# Ehlers-Danlos syndrome arthrochalasia type 1

Organism: Homo sapiens
Source: Alliance of Genome Resources disease annotations
Evidence codes: IAGP association of genotype and phenotype

An Ehlers-Danlos syndrome that is characterized by hypermobility in infants with dislocations of both hips at birth and has material basis in heterozygous mutation in the COL1A1 gene on chromosome 17q21.

Associated genes (1):
- COL1A1 (collagen type I alpha 1 chain): implicated, IAGP PMID:9295084; IAGP

Identifier: DOID:0080727
Synonyms: Arthrochalasis Multiplex Congenita; EDS7A; EDS VIIA; EDS VII, Mutant Procollagen Type; Ehlers-Danlos syndrome, arthrochalasia type; Ehlers-Danlos syndrome, type 7A
Parent terms: is a autosomal dominant disease; is a Ehlers-Danlos Syndrome Type 7
